type B gastrin/cholecystokinin receptor binding
Homo sapiens, Gene Ontology annotations

Binding to a type B gastrin/cholecystokinin receptor.

Identifier: GO:0031741
Parent terms: is a cholecystokinin receptor binding
Aspect: molecular function
Evidence codes: IDA direct assay

Genes annotated directly (1):
- CCKBR (cholecystokinin B receptor): enables, IDA PMID:1280419; IDA PMID:8185642
